Organism: Homo sapiens
Source: miEAA, NPInter mature

microRNAs (12):
- hsa-miR-105-3p
- hsa-miR-607
- hsa-miR-593-3p
- hsa-miR-3163
- hsa-miR-377-3p
- hsa-miR-493-3p
- hsa-miR-29a-3p
- hsa-miR-615-3p
- hsa-miR-29c-3p
- hsa-miR-466
- hsa-miR-2115-3p
- hsa-miR-29b-2-5p

microRNA set: PHACTR1
